# From R2 corr.

Organism: Homo sapiens
Source: Enrichr library Enrichr Users Contributed Lists 2020
Set type: gene lists contributed by users
Resource: https://maayanlab.cloud/Enrichr

Genes (320):
RAB6B KCTD2 XKR4 KIF23 TMA16 FAM169A DLG2 E2F3 LSM14A MIS18A LRR1 PINK1 CHD5 AKTIP KIF14 SCN7A MTMR9 CCDC90B SCG2 STXBP5 PRKACB TTLL12 ALG10B FANCD2 DNER
SAPCD2 ADCYAP1 SLC16A6 MIS18BP1 RNF11 VSTM2A TUBB2A DNAJC6 CSRNP3 AFG2B SLC20A1 PTBP2 ELOVL4 HJURP RIC3 CDH6 ARMCX3 ACSL6 STX12 SIK2 TKT C1QTNF2 PPP1R14B DIRAS2 E2F1
ITFG1 ABLIM3 EID2B TRIM2 PNMA2 AQP11 RAB26 NAP1L2 PPP1R21 RUNDC3B PUS7 KIF15 SLC35A1 BAZ1A NCAM1 IPO4 PNPLA8 ENHO RIMS2 GRSF1 ARHGEF12 RBM38 SYNPR CD200 REEP5
TM2D3 CELF6 SCN2A AGO3 TMEM97 DDX21 EPHA5 VAT1L PLK4 CROT FBXO30 TMCC1 IDH2 SNRPA SPIRE2 DYNC1LI2 SLC8A1 PLPP4 NECAP1 CAMKV TERF2IP ZNF641 TMX4 ING2 PGM2L1
POLD2 SARAF KLHDC9 CLPP RGS7 HMGB2 SVOP PTP4A1 EXO1 RBFOX1 SCN3B TMIE STOML1 CDO1 RAB3C CCSER2 DNM3 GTSE1 ALG10 PSMG2 SGSM1 MCM8 RPL36 MAP4 MMP27
S100PBP ERC2 DDX39A FBXO2 TPR JADE1 KIF3A CDCA4 RRP1B CENPU MICU3 PRRX2 APCDD1 DDX25 NAP1L3 PTPRH GNPNAT1 PLEKHA5 FBXL17 DOCK3 CASD1 ABCA5 CDKN3 ZBTB8A BZW2
PAG1 SLC16A1 ZCCHC17 ZFR2 CPEB3 GABARAPL2 DTL CAPS2 ZSWIM5 MAP7 CELF5 SNAP25 SERINC1 SEMA6D NCAPD2 RAB3B TIMM9 SNRPE TTLL7 UNC5D NAP1L1 HDLBP KCNQ3 MCM6 TMEM167B
ABCG4 STMN4 AKR1C1 PHF14 GAN DNALI1 ZNF880 SPIN1 ODC1 PPP1R14C RRM1 PTPN2 SHTN1 NUP188 CEP152 KIF1B NONO UBE2S PITPNC1 NEIL3 AKR1C3 BCL2 MCM10 ICA1L PDSS1
ANK2 TMEM130 RND3 NRCAM NDFIP2 ATP8A1 ZCCHC12 CSE1L MRPS2 SLC44A1 FBL POLQ RBM28 LIN7B FANCI RAB18 ALCAM FAM13B MYBL2 CDC42 CENPF FTSJ1 UNKL SIVA1 CNEP1R1
MRPL4 KCTD4 KCNMB4 UHRF1 PJA2 SYT1 METTL21A CPEB4 NAPB DNAJB9 NUCLEOLIN AKR1C2 TACC3 SERBP1 CELF4 PABPC3 JAZF1 DPYSL3 TMEM196 SKP2 DHX33 IDS SNRPB BYSL BUB1
NOB1 ACOX1 AHI1 EHBP1 RAB15 SCN3A UBE2C MND1 ECEL1 MTFR2 WDR47 ZBTB38 ANP32B KALRN BTF3 CDCA7 CLN6 BLM CDC50A ADGRB3 PRKCE TYMS FANCA ATP6V1G2 PSD2
CPEB2 AURKA CCDC158 PREPL MTFP1 MAP2 PCOLCE2 RAB2A ATIC SCFD2 NLK PRKAR2B ATP6V1A PABPC1 ING4 LMBRD1 AHCY KATNAL1 SLC35F2 ALG3 MAGI2 CCBE1 NME4 ATP7A CCT5
MIR100HG KIFAP3 KCNJ16 CTSG HS6ST3 AKR1C4 MYO5A CHRNB1 MAGEE1 HMGA1 GTF3C3 PAK3 B4GALT3 CCDC82 EXOSC5 RBM17 ANKRA2 ZCCHC18 SACK1D GNG2
